# hereditary spastic paraplegia 30

Organism: Homo sapiens
Source: Alliance of Genome Resources disease annotations
Evidence codes: IAGP association of genotype and phenotype; IEA electronic annotation

A hereditary spastic paraplegia that has material basis in mutation in the KIF1A gene on chromosome 2q37.

Associated genes (1):
- KIF1A (kinesin family member 1A): implicated, IAGP PMID:21487076; IAGP PMID:22258533 | implicated via orthology, IEA based on Kif1a (Mmu)

Identifier: DOID:0110781
Synonyms: autosomal spastic paraplegia type 30; SPG30
Parent terms: is a autosomal genetic disease; is a hereditary spastic paraplegia
Child terms with annotated genes: hereditary spastic paraplegia 30B (1); hereditary spastic paraplegia 30A (1)
